Disease: short-rib thoracic dysplasia 11 with or without polydactyly
Species: Homo sapiens
Database: GenCC gene-disease validity submissions
Identifier: MONDO:0014287

Genes (1):
- DYNC2I2 (dynein 2 intermediate chain 2): definitive (autosomal recessive, ClinGen) PMID:24183449 PMID:24183451; strong (autosomal recessive, Labcorp Genetics (formerly Invitae)) PMID:24183449 PMID:24183451; moderate (autosomal recessive, Laboratory for Molecular Medicine); definitive (autosomal recessive, G2P) PMID:24183449; 1 more
